Organism: Rattus norvegicus
Source: Gene Ontology annotations
Aspect: biological process
Evidence codes: IDA direct assay; IEA electronic annotation; IMP mutant phenotype; ISO sequence orthology; ISS sequence or structural similarity

Genes annotated directly (17):
- Tgfb1 (transforming growth factor, beta 1): involved in, ISS; IEA; ISO
- Gstp1 (glutathione S-transferase pi 1): involved in, ISS; ISO
- Il18 (interleukin 18): involved in, IMP PMID:19497959
- Gnai2 (G protein subunit alpha i2): involved in, IMP PMID:27912212
- Cyba (cytochrome b-245 alpha chain): involved in, IMP PMID:15036821
- Agt (angiotensinogen): involved in, IDA PMID:21376054
- Itgb2 (integrin subunit beta 2): involved in, IEA; ISO
- Itgam (integrin subunit alpha M): involved in, IEA; ISO
- Elavl1 (ELAV like RNA binding protein 1): involved in, IMP PMID:26682942
- Prkcd (protein kinase C, delta): involved in, ISS; ISO
- Hvcn1 (hydrogen voltage-gated channel 1): involved in, IMP PMID:24935944
- Egfr (epidermal growth factor receptor): involved in, IMP PMID:22966991
- Agtr1a (angiotensin II receptor, type 1a): involved in, IMP PMID:21076237
- F2rl1 (F2R like trypsin receptor 1): involved in, ISS; IEA; ISO
- Sod1 (superoxide dismutase 1): involved in, IEA; ISO
- Gnai3 (G protein subunit alpha i3): involved in, IMP PMID:27912212
- Nox1 (NADPH oxidase 1): involved in, IMP PMID:24294978; IMP PMID:26682942

Genes annotated directly: involved in, ISO (10):
App, Cd177, Clec7a, Crp, Cxcl1, Fpr2, Mapt, Olr1, Syk, Tyrobp

GO term: positive regulation of superoxide anion generation
Any process that activates or increases the frequency, rate or extent of enzymatic generation of superoxide by a cell.
Identifier: GO:0032930
Synonyms: positive regulation of superoxide release; up regulation of superoxide release; up-regulation of superoxide release; upregulation of superoxide release
Parent terms: is a regulation of superoxide anion generation; is a positive regulation of reactive oxygen species metabolic process
Regulates: positively regulates superoxide anion generation
